regulation of natural killer cell mediated cytotoxicity
Homo sapiens, miEAA, miRPathDB GO Biological process mature

microRNAs (1):
- hsa-miR-126-3p
